Organism: Homo sapiens
Source: miEAA, GO Annotations indirect mature

microRNAs (108):
hsa-miR-1-3p, hsa-miR-1-5p, hsa-miR-106a-5p, hsa-miR-106b-5p, hsa-miR-124-3p, hsa-miR-1270, hsa-miR-1298-5p, hsa-miR-1305, hsa-miR-130a-3p, hsa-miR-130b-3p, hsa-miR-133a-5p, hsa-miR-138-5p, hsa-miR-148b-3p, hsa-miR-150-5p, hsa-miR-155-3p, hsa-miR-17-5p, hsa-miR-185-5p, hsa-miR-193a-3p, hsa-miR-193b-3p, hsa-miR-200b-3p, hsa-miR-200c-3p, hsa-miR-204-5p, hsa-miR-20a-5p, hsa-miR-20b-5p, hsa-miR-21-5p,
hsa-miR-211-5p, hsa-miR-217-5p, hsa-miR-222-3p, hsa-miR-2681-5p, hsa-miR-26a-1-3p, hsa-miR-299-5p, hsa-miR-29b-1-5p, hsa-miR-301a-3p, hsa-miR-301b-3p, hsa-miR-30a-5p, hsa-miR-3117-3p, hsa-miR-3169, hsa-miR-3190-5p, hsa-miR-32-3p, hsa-miR-324-5p, hsa-miR-3606-3p, hsa-miR-3613-3p, hsa-miR-3666, hsa-miR-3685, hsa-miR-3692-5p, hsa-miR-371b-5p, hsa-miR-373-5p, hsa-miR-384, hsa-miR-3919, hsa-miR-3938,
hsa-miR-421, hsa-miR-4263, hsa-miR-429, hsa-miR-4295, hsa-miR-4306, hsa-miR-4418, hsa-miR-4435, hsa-miR-4531, hsa-miR-454-3p, hsa-miR-4644, hsa-miR-4698, hsa-miR-4717-5p, hsa-miR-4753-5p, hsa-miR-4755-5p, hsa-miR-4759, hsa-miR-4793-3p, hsa-miR-485-3p, hsa-miR-5003-3p, hsa-miR-5006-3p, hsa-miR-505-3p, hsa-miR-509-3-5p, hsa-miR-509-5p, hsa-miR-513a-3p, hsa-miR-513c-3p, hsa-miR-5192,
hsa-miR-5193, hsa-miR-519a-3p, hsa-miR-519b-3p, hsa-miR-519c-3p, hsa-miR-519d-3p, hsa-miR-526b-3p, hsa-miR-539-3p, hsa-miR-539-5p, hsa-miR-544a, hsa-miR-576-5p, hsa-miR-6071, hsa-miR-6131, hsa-miR-616-5p, hsa-miR-620, hsa-miR-623, hsa-miR-627-3p, hsa-miR-651-5p, hsa-miR-6738-3p, hsa-miR-6768-3p, hsa-miR-6807-3p, hsa-miR-6828-3p, hsa-miR-6832-3p, hsa-miR-6835-3p, hsa-miR-7-5p, hsa-miR-7159-5p,
hsa-miR-7849-3p, hsa-miR-8063, hsa-miR-8083, hsa-miR-8485, hsa-miR-891b, hsa-miR-892b, hsa-miR-93-3p, hsa-miR-93-5p

microRNA set: negative regulation of type B pancreatic cell apoptotic process (GO:2000675)
